Organism: Saccharomyces cerevisiae
Source: YeastEnrichr library PPI Hubs BioGRID 2018
Set type: interaction partners of the named gene

Genes (52):
ADR1 APC2 ARF2 ASK10 BOI1 CDC14 CDC15 CSR2 CWH43 GCD11 GCD6 GIP2 GLC7 GSY1 GSY2 HEK2 HIS4 IML1 IML3 IRC8 KOG1 KSP1 LAM6 LFT1 LST8
MKS1 MLS1 NAB2 NET1 NUP170 PAH1 PEX19 PIG2 PMD1 PTC1 PUF3 RNR4 RPA135 RPA190 RPN10 RSP5 SAS10 SET4 SIR2 TCO89 TOM1 TOR1 TOR2 UBP10 UBX2
UFD4 YKU70

Set: FMP48
